# KYSE70

Organism: Homo sapiens
Source: Harmonizome dataset CCLE Cell Line Gene Expression Profiles
Set type: cell line
Association: gene-cell line associations by differential expression of gene across cell lines
Measurement: gene expression by microarray

disease: carcinoma, squamous cell (Cell Line Ontology, CLO_0007137)

High expression (386):
ZNF639, NDUFB5, ADRA1A, WAC, RMDN2, ENOSF1, THNSL1, RAB18, PIK3CA, KLHL24, MRPL47, YME1L1, DNAJB11, TMTC3, GTF2H1, KIAA0319, SLC38A7, CCDC51, YES1, ERP44, MFN1, ENTPD7, ALDH3A2, INSYN1, TUSC7,
PCYT1B, NOS1, LOC284023, GCLC, USP13, PARS2, RAP1GAP, PLA2G3, THAP7-AS1, INVS, TMEM117, NMRAL2P, DNAJC19, SLC25A28, PANX2, GSTM3, TTC17, SLC39A14, PTPRZ1, TRIB3, NBR2, MYL5, SAT2, DTWD2, KCNG1,
SOST, TREML3P, C4orf17, HSPA5, CFAP107, PIK3C2A, CLDN17, TXN, SUPV3L1, DVL3, LOC100507283, ACAP2, SENP8, DIRAS2, AP5Z1, VPS26A, GCM1, NXPE3, ESRG, ATP11B, GNPDA1, EIF4A2, SLC49A4, NTRK2, RNF217-AS1,
MTPAP, MAPK6, AIMP2, DDIT3, SLC38A6, ABTB3, CATSPERE, TEX36, GLIS3-AS1, ABCC1, ALG3, PARL, MEGF9, STAG3L4, FXR1, EGFL6, TSPAN12, KRTAP4-2, MAPK11, RASSF9, TDP2, SLC47A1, LOC100507564, DCUN1D4, SENP2,
ZNF148, ICAM4, CALCRL, GPC3, VPS8, PPP2R2C, TMEM39A, WFDC13, WDR81, GBP6, ABI1, SRXN1, FANCE, THAP10, RNF187, PRMT3, RBAK, SOSTDC1, RNF7, POLR3D, LOC100288152, MUL1, PTPN9, COPB1, SLC25A34,
ATRN, ALDH3A1, FBXW4, NECAB2, BCLAF3, RRAGB, HCK, ADAM23, METTL4, CYP4A11, GPR50, MCCC1, ATP2A2, TTC14, XPOT, PGD, ST7L, ISCA1, LURAP1L, AKR1A1, MRPL37, HPS1, MYL12B, BRD10, JOSD1,
GHITM, TBC1D20, METTL15, LOC100507291, MCOLN3, CCL18, NUPR1, TFG, CCT6B, SLC25A36, VPS41, ACTL6A, COLEC11, HSP90B1, KRT85, GABRA2, SLC3A2, B9D1, MARK1, CRELD2, C15orf40, USP24, YY2, PAX7, ADH5,
MOV10L1, ABCC5, TMEM17, CFAP52, IFT38, CBX3P2, SPARCL1, LONP1, KLRB1, ABCG1, DSG3, HSPB3, SLC35F3, TMEM50B, WFDC5, CPLANE1, TPRA1, CSPG5, LOC100506314, RAB3IL1, SEPTIN12, KDM4A, RTL9, B3GALNT2, RHBDL1,
CAMSAP2, ARHGAP12, FGF21, LAMP3, CYP26A1, C1orf56, PINK1, NEFL, ICAM5, DAPL1, ADCY10, GOLGA1, EPHX1, LOC100505635, HOMEZ, CYB5D2, SYT14, DOLK, AMMECR1L, ZBED5, SNHG28, TRPM7, SLC6A9, AP3B2, PYCR2,
LOC100289098, SEC61A1, ADH7, TMEM116, CEP19, ARIH1, MDGA1, ZNF862, CYP4F11, SDF2L1, RABEP1, INTU, PPT1, PITPNA, CRTAP, NR0B1, LOC100506374, ABCF3, NFE2L1, CIBAR1-DT, LOC100130705, FAM220A, C1orf53, SDK2, RNF32,
WSCD2, FRMD4B, HORMAD1, DNAJB9, LOC100507461, AKR1C2, CPA6, ETFB, SNX12, VWA8, CTXN3, COL17A1, PC, RANBP6, SMCHD1, SURF1, TLCD2, MRPS30, CLPS, CEP104, CSNK1A1, TMEM69, CIART, FEM1C, TTC12,
MOBP, CFAP251, PMFBP1, KCNJ4, FGFBP3, LRRC58, LSS, ARTN, SMCR8, POR, GARIN5A, AKR1C1, DNAH9, HEATR5A, RNF13, CROCC, CABYR, PCSK9, CHRM3, UTS2B, NR1D2, SNX13, TUT7, DMRTA1, ZNF706,
ANKRD30BL, C17orf75, SETX, SNX19, MYOZ1, KIF2B, SP8, GRID1, SLC2A1, TACR1, SUGT1P1, RPS6KA6, IL20RB, FAT2, GALNT18, TIGD6, OSGIN1, CDC37L1, USP28, KIAA1549, DTNB, PRKAB2, LTB4R, ZNF18, BAMBI,
TYSND1, SLC2A12, GOT1, AKR1B10, LCN12, ANKRD26, ABHD4, LRP1B, ADSS2, SPEM1, CLC, STARD7, RAX, HRG, SLC33A1, XXYLT1, SC5D, SLC36A1, CD99L2, PPCS, UBA5, TLCD3A, CCN3, TMTC1, TSPAN7,
DCAF10, GAST, PLEKHM2, IDE, ULBP1, RNFT2, LYPLAL1, KRT6A, ALDH1L1, CCPG1, RBBP8, C4orf54, TBR1, SPACA9, SAP130, DGCR5, SERP1, FRMD8P1, PRDX1, HMGCS1, ZNF449, PDIA3, UBE3B, LRRN2, DVL2,
CERS6, CCDC87, CCDC146, LSAMP-AS1, ATF3, ATAD1, ERMAP, ZNF287, PRR23E, RABL3, ANAPC16

Low expression (206):
BRS3, ACP6, CCHCR1, PIGN, TRMT11, IER2, DECR1, NOP9, ZNF783, STX11, CEP131, CALM3, INPP1, ARL6IP6, BOLA1, CFLAR, MMD, DRC4, ZFAND2B, PSKH2, CDK2, CENPQ, HEATR5B, ST20-AS1, IL36A,
SUMO4, WDR76, CANT1, ZFHX3, BRD9, BRCA2, VAT1, PSENEN, ASB15, BRIP1, ZNF197, TCEAL1, CASD1, LIMS1, CCDC150, ZNF267, BARD1, C4orf33, PRPF40A, PSMC3IP, H3-3B, MDN1, ERI1, ZNF234, ALYREF,
NARF, LOC400958, NME3, CARHSP1, FN3KRP, PARP9, ECHDC1, WRAP53, ADGRF4, LSM11, LRRFIP1, SCLT1, ZSCAN12, IQGAP3, ZGRF1, DIAPH3, CNP, SLC18B1, NMRAL1, HELZ, RSPRY1, ACTG1, INO80E, PDK4, CCDC138,
KRT35, RIF1, PAQR4, GEMIN6, JAK1, STAT3, NFKBID, FKBP14, NIM1K, MARCHF7, GALE, FUCA2, MLNR, TJP2, LTA, AEN, RAD18, INCENP, CCP110, TUBA1B, ZNF101, CNTN3, ZNF519, GGA3, PRIM2,
TBL1Y, NDUFV3, ZNF512, BUB1, FKBPL, NMI, ST18, CHTF18, TIMD4, JMJD6, CRYM, NFKBIE, TSLIG2, SNAP91, SLC25A43, MED24, DNAJC4, ZNF605, RRM2, RBFA, PRR11, SRSF2, FRG2C, VPS35L, POLH,
PRMT6, PPP3R1, C6orf118, CDCA8, TACC3, KIF22, ST20, CYB5A, RAD51, NR4A1, POC1A, ING2, RBM12, TOP2A, ZNF22, USF1, SH2D6, ITGB3BP, CEP135, DNAAF10, FAAP100, PPP4C, MMADHC, DZANK1, SRRM1,
RIGI, DSCR8, PRC1, ALG10B, OXR1, SPIN4, GPD2, DCLRE1B, SSH2, SGO2, PLSCR1, ODF2L, PBDC1, FASTKD3, ZNF137P, ZSCAN31, TRIM38, ANTXR2, FANCA, ENKD1, NME4, MYL6B, SHKBP1, ELOA, RCCD1,
OCEL1, NUP35, UROC1, PRCD, STAM2, HNRNPUL1, TLE1, SHCBP1, WFIKKN2, INPP5B, MLH3, KIF20A, CNR1, TCF19, HLA-B, GRB2, CAMTA2, LOC442028, NBN, TPX2, LHFPL3, ILK, BCL9, LOC100506124, WEE1,
MRPL14, PLIN3, THRAP3, SSPOP, FAM222B, M1AP
